# coronary aneurysm

Organism: Xenopus laevis
Source: Alliance of Genome Resources disease annotations
Evidence codes: IEA electronic annotation

Abnormal balloon- or sac-like dilatation in the wall of CORONARY VESSELS. Most coronary aneurysms are due to CORONARY ATHEROSCLEROSIS, and the rest are due to inflammatory diseases, such as KAWASAKI DISEASE.

Associated genes (2):
- adipoq.L (adiponectin, C1Q and collagen domain containing L homeolog): marker via orthology, IEA based on ADIPOQ (Hsa)
- adipoq.S (adiponectin, C1Q and collagen domain containing S homeolog): marker via orthology, IEA based on ADIPOQ (Hsa)

Identifier: DOID:3362
Synonyms: Aneurysmal lesion of coronary artery; aneurysm of coronary vessels; arteriovenous aneurysm of coronary vessels; Coronary Aneurysms
Parent terms: is a Coronary Disease; is a heart aneurysm
